Organism: Homo sapiens
Source: miEAA, miRTarBase mature

microRNAs (1):
hsa-miR-335-5p

microRNA set: MYLPF
